Organism: Homo sapiens
Source: MSigDB 2026.2.Hs, GO biological process

Members (663):
CASQ2, ABCA4, SMO, OR8U8, OR5H6, OR12D3, ITGA2, OR52E2, OR5L1, PDE6A, OPN1SW, GNAT3, OR10T2, OR11H7, GRK4, BACE1, OR2H2, OR4K17, OR11A1, OR2G3, OPN4, OR2G6, SYT1, OR5AK2, OR5AU1,
OR8K1, KCNMB2, OR1J2, TAS2R43, OR10G4, OR10G3, OR2AG2, OR5AP2, OR10AC1, OR5AC2, OR52W1, OR1L1, GPR88, EYS, TRPV1, OR5AK3P, STIM1, LATS2, PDE6B, OR13F1, OR52H1, OR2F2, OR4K15, OR8K3, OR5H1,
OR8G5, OR1N1, HPN, OR2T2, REG3A, OR1D5, OR8B12, OR4N4, GRK7, OR13G1, OR2AT4, OR2A4, OR4A15, OR10J4, CCDC66, OR8A1, OR2T11, KCNMB4, NAIP, OR52K1, OR1D2, OR4C3, OR10R2, RTP3, OR56A5,
OR2T8, TLR6, OR5F1, TSPO, OR10D4P, OR4C45, OR8J2, OR4F29, OR5M9, OR5M3, OR10G2, OR4F15, OR52N1, TMC2, OR11H12, OR10S1, OR10J5, LPO, CEP250, ASPH, OR5W2, ATP8A2, PTK2, OR4M2, HLA-DRB1,
OR10J6P, RHO, CADM1, CSRP3, OR5T3, OR52N5, OR4A47, OR4A16, OR51M1, NPFFR2, OR8K5, OR1D4, EXTL3, CALM1, OR12D2, OR4D5, OR4L1, TAS2R20, OR8B2, OR9I1, OR5P3, OR52A4P, OR5I1, OR14L1, C4B,
OR6T1, COL11A1, OR2T35, OR4F5, OR2AE1, NOD2, RGR, OR2T34, OR4A8, OR8D1, EPHB1, OR5B17, OR4C12, PIP, GNA11, TMEM120A, OR5M1, OR11H2, OR12D1, OR1I1, CDHR2, OR6C70, OR52A1, OR4C6, SLC11A2,
TAS2R39, OR2B6, OR2T27, CALM3, OR2W1, OR5H15, OR1B1, PRCD, PDZD7, OR51A7, OR10P1, OR2S2, OR52B2, KCNA1, OR6N2, OR10Z1, OR2L3, OR52E1, OR13J1, TAS2R10, OR5H8, TAC1, CLEC6A, OR10A5, GNAQ,
CDS1, OR5AS1, CXCL12, TAS2R16, NLRP3, OR1L6, OR4A5, OR5H14, OR52B6, OR4X1, KCNIP2, CALML3, OR9A2, OR4Q3, OR3A1, OR6B2, CACNA2D4, OR2B11, PGLYRP3, OR5L2, OR4D11, OR13A1, SSC5D, CLEC7A, OR13C2,
PAK1, TAS2R50, OR10G8, OR52A5, OR2M3, OR9G4, OR6Q1, FAP, OR7G1, OR4F16, OPN5, OR13C9, OR2A14, OR6V1, TLR2, RYR2, OR52L1, OR4M2B, OPN1MW, STK3, OR11G2, OR2AJ1, OR6F1, OR6C76, OR56B4,
OR8I2, PRDM12, TREM2, OR4C16, OR10H5, OR51A2, OR2AG1, OR13D1, OR3A2, OR1E2, SCN10A, OR52I1, OR6M1, OR5A2, CDH2, OR1F2P, OR2B2, SCRN3, OR6Y1, JUP, GRK1, OR1Q1, OR52R1, ENG, CNGB1,
OR9Q2, OR13H1, OR2T7, OR8J3, OR4F17, OR56A1, OR2F1, GUCY2F, OR1L3, OR4C15, OR7E24, OR9G1, OR4F21, OR2M5, OR6K6, OR2D2, ANO1, OR1E3, OR51E2, OR10G6, OR2A25, OR2G2, OR4M1, OR6K2, OR9A4,
TLR9, OR11H6, CTNNB1, NLRC4, OR10A7, OR11L1, OR51B6, OR4P4, OR52N4, OR6J1, OR8G3, GNAT1, RGS9, TAC4, TAS2R40, OR6N1, OR2AP1, GNAT2, TAS1R1, OR52P1, KCNMB3, PIEZO2, OR51I2, OR1S1, OR51Q1,
LY96, OR1J1, TAS2R14, AZGP1, PKD2L1, OR1J4, NR2E3, OR2A12, CD1D, NMT2, OR2T10, CST4, OR13C4, OR4C5, OR1L4, OR10A4, TAS2R5, OR14I1, ATF2, OR5K1, OR13C7, OR1P1, CHRNA10, OR2A5, OR1G1,
SCN1A, CABP1, TAS2R46, CRTAM, OR4D10, OR13C3, GRM6, OR52I2, OR51E1, OR1M1, PDE6H, OR7A10, OR10K2, OR8J1, OR14A16, PKDREJ, GPR52, OR4D2, UNC119, OR2A42, PIGR, OR8B4, OR13C5, ELOVL4, LHFPL5,
OR1E1, OR1A1, OR4B1, TAS2R38, CST1, NTSR1, SLC24A4, OR5AC1, OR10Q1, OR52L2P, OR5M8, OR6P1, OR10V1, OR10A3, OR5V1, TAS2R4, OR51S1, OR6C65, OR5G3, OR6B1, RTP1, OR5D13, OR7G2, OR7D2, OR13C6P,
OR2T5, TULP1, KCNMB1, OR51T1, MKKS, OR2C3, OR2W6P, FFAR4, OR8D4, OR4F6, OR5B21, OR5AN1, OR5T2, OR56A3, CABP2, TAS2R8, ARR3, OR7A2P, OR5B2, OR4Q2, OR10K1, OR2B3, OR52K2, OR8D2, OR4D9,
GRIK2, OR51J1, OR8B8, PGLYRP2, OR5K3, PKD2L2, OR10C1, OR2V1, OR8S1, OR4F3, RPE65, OR1C1, KCNK3, OPN1MW3, OR8H2, OR51C1, OR2M4, OR5H2, OR4K1, OR8U9, OR4D1, CACNA1F, SLC24A2, TAS2R2, TAS2R30,
KCNK2, OR8U3, SCN9A, OR52Z1, OR51V1, OR9K2, OR10AD1, TRPA1, OR4C13, RTP2, OR1N2, OR5T1, OR52E6, RGS9BP, RTP4, KCNQ1, OR52J3, CST2, OR7G3, TAS2R13, OR14C36, OR10W1, OR5D3, OR1L8, OR14K1,
OR4X2, OR52B4, HLA-A, PIEZO1, OR2A7, OR4K14, OR51F2, NOD1, OR1K1, OR2J2, OR2M7, OR4C11, OR2A1, OR2W3, OR2V2, OR5J2, GPR148, PTPRQ, OR5K2, REST, OR8U1, OR2H1, CALM2, TAS2R1, TGFB3,
OR51H1, TACR1, OR8H3, OR2AK2, TIMELESS, HLA-B, OR14J1, OR2T3, PPEF2, OR8B3, SCN11A, ANO3, OR2K2, OR5D14, OR13C8, OR2T12, OR4A4P, TLR4, OPN1LW, OR52M1, OR51L1, OR10H3, OR52E8, RRH, PECAM1,
OR2L5, OR51I1, OR6S1, OR2L13, PKD1L3, TAS1R3, GNGT2, PGLYRP4, OR4C46, OR52N2, OR51G2, OR10H4, OR5P2, OR51B4, SCARB1, OR6C68, OR10J1, RP1, TAS2R3, OR6C4, OR4K5, OR5M10, OR52D1, OR2L2, OR8G1,
OR2B8, OR2W5, PLEKHB1, KCNK4, OR4F4, CAMKMT, OR7D4, OR4D6, ASIC3, OR9G9, OR51D1, OR6A2, TAS2R31, OR2C1, TMEM87A, KIT, PLCB2, OR6C75, TAS2R9, OR5BS1, OR6X1, OR5C1, OR56B1, CARTPT, OR2M2,
OR4N2, OR51A4, OR4N5, OR51B5, OR2T1, OR6C2, PPEF1, OR5B12, MMP24, OPN3, OR4E1, OR4E2, OR1F1, RTP5, TAS2R7, OR5K4, NR4A1, WHRN, OR4K13, OR2J3, OR9Q1, OR1S2, OR5B3, OR5AL1, OR2L8,
PDC, CABP5, OR8H1, OR8G2P, OR7A17, OR4K3, OPN1MW2, OR4S1, OR51B2, OR14A2, TMC1, ADGRV1, OR10A2, OR56B2, OR1A2, PDE6C, OR2D3, OR52E4, OR51G1, OR2J1, OR11H1, PTPRJ, GUCY2D, NTRK1, OR51F1,
OR6B3, OR1R1, OR9H1, CAV3, PKD1, OR10G9, OR4K2, TTN, OR2A2, PGLYRP1, CYB5R4, OR10X1, OR10AG1, OR2T29, OR6C74, OR6C6, OR52E5, OR2T33, OR5D16, OR5M11, OR2Z1, OR10D3, OR2I1, OR10H1, TLR1,
REEP6, OR10A6, PKD1L1, TCAP, HTR2A, PKD2, NMT1, OR10G7, CA6, OR6C3, OR10H2, OR2T6, OR2T4, OR56A4, OR1F12P, OR5A1, OR6C1, SAG, OR10J3, OR11H4, OR7A5, CABP4, OR9A1P, TNF, ADORA1,
OR7C1, OR7C2, OR5D18, OR4S2, OR5AR1, OR6K3, PKD1L2, TAS1R2, OR2Y1, OR3A3, TRPC3, CASR, LBP

Gene set: GOBP_DETECTION_OF_STIMULUS
detection of stimulus
Exact source: GO:0051606
